GO Biological Process 2026
Organism: Homo sapiens
Source: Enrichr
Each entry lists genes annotated to a Gene Ontology biological process.

Fatty Acid Alpha-Oxidation (GO:0001561): HACL1, HACL2, HAO1, PEX13, PHYH, SLC25A17, SLC27A2
Fatty Acid Derivative Metabolic Process (GO:1901568): ACAT1, ALOX12, CYP4F3, OXCT1, OXCT2, PTGR1
Fatty Acid Elongation, Monounsaturated Fatty Acid (GO:0034625): ELOVL1, ELOVL2, ELOVL3, ELOVL4, ELOVL5, ELOVL6, ELOVL7
Fatty Acid Elongation, Polyunsaturated Fatty Acid (GO:0034626): ELOVL1, ELOVL2, ELOVL3, ELOVL4, ELOVL5, ELOVL6, ELOVL7
Fatty Acid Elongation, Saturated Fatty Acid (GO:0019367): ELOVL1, ELOVL2, ELOVL3, ELOVL4, ELOVL5, ELOVL6, ELOVL7, HSD17B12
Fatty Acid Elongation, Unsaturated Fatty Acid (GO:0019368): ELOVL1, ELOVL2, ELOVL3, ELOVL4, ELOVL5, ELOVL6, ELOVL7
Fatty Acid Omega-Oxidation (GO:0010430): ADH4, ADH5, ADH7, CYP4F2, CYP4F3, CYP4V2
L-isoleucine Catabolic Process (GO:0006550): ACADSB, ACAT1, BCAT1, BCAT2, HSD17B10
Fatty-acyl-CoA Catabolic Process (GO:0036115): ABCD1, ACOT7, FITM2, MMUT, NUDT19, NUDT7, NUDT8
Fc Receptor Mediated Inhibitory Signaling Pathway (GO:0002774): LILRB1, LILRB2, LILRB4, LYN, PSG9
Female Genitalia Development (GO:0030540): LHX1, LRP2, RBP4, STRA6, TBX3
Female Meiosis I (GO:0007144): BRME1, DMC1, HSF2BP, MEIOB, MEIOC, NDC80, TRIM75
Fibroblast Migration (GO:0010761): AKT1, CCN3, IQGAP1, PDLIM1, TNS1
Podosome Assembly (GO:0071800): ASB2, BIN2, DBNL, FARP2, SH3PXD2B
Foam Cell Differentiation (GO:0090077): APOB, APOBR, SAMD1, SOAT1, SOAT2, TGFB1, WNT5A
Folic Acid Transport (GO:0015884): ABCC5, FOLR1, FOLR2, FOLR3, PDPN, SLC19A1, SLC46A1
Folic Acid-Containing Compound Catabolic Process (GO:0009397): AASDHPPT, ALDH1L1, ALDH1L2, MTHFS, PM20D2
Forebrain Regionalization (GO:0021871): BMP2, LHX1, SIX3, WNT2B, WNT7B
L-ascorbic Acid Metabolic Process (GO:0019852): CLSTN3, GSTO1, GSTO2, SLC23A1, SLC23A2, SLC2A1, SLC2A3
Formin-nucleated Actin Cable Assembly (GO:0070649): FMN1, FMN2, SPIRE1, SPIRE2, WASL
Formin-nucleated Actin Cable Organization (GO:0110009): FMN1, FMN2, SPIRE1, SPIRE2, WASL
Free Ubiquitin Chain Polymerization (GO:0010994): PRKN, RNF135, TRIM32, TRIM6, UBE2C, UBE2K, UBE2S
Fructose 1,6-Bisphosphate Metabolic Process (GO:0030388): ALDOA, ALDOB, ALDOC, PFKL, PFKM, PFKP
Fructose Transmembrane Transport (GO:0015755): SLC2A11, SLC2A2, SLC2A3, SLC2A5, SLC2A6, SLC2A7, SLC2A8, SLC2A9
Sensory Perception of Itch (GO:0160025): GNAQ, MRGPRD, MRGPRX1, MRGPRX4, NMB, PENK, SULT2A1
GDP-L-fucose Biosynthetic Process (GO:0042350): FCSK, FPGT, GFUS, GMDS, SLC35C1
GDP-L-fucose Metabolic Process (GO:0046368): FCSK, FPGT, FUT8, GMDS, SLC35C1
GDP-mannose Biosynthetic Process (GO:0009298): GMPPA, GMPPB, HK1, MPI, PMM1, PMM2
GDP-mannose Metabolic Process (GO:0019673): GFUS, GMDS, GMPPA, GMPPB, HK1, MPI, PMM1, PMM2
GMP Biosynthetic Process (GO:0006177): AMPD1, AMPD2, ATIC, GART, GMPS, HPRT1, PAICS, PFAS
Regulation of Retrograde Transport, Endosome to Golgi (GO:1905279): ARFIP1, ATP9A, DOP1B, EIPR1, LRRK2, MON2, PRKN, USP7
Galactose Catabolic Process via UDP-galactose, Leloir Pathway (GO:0033499): GALE, GALK1, GALM, GALT, PGM1
AMPA Selective Glutamate Receptor Signaling Pathway (GO:0098990): ADRB2, MEF2C, NLGN1, NRXN1, SHANK1
Galactose Transmembrane Transport (GO:0015757): SLC2A10, SLC2A2, SLC2A3, SLC45A1, SLC5A1
Galactosylceramide Metabolic Process (GO:0006681): FA2H, GAL3ST1, GALC, GBA3, UGT8
Gamma-aminobutyric Acid Import (GO:0051939): NHERF1, SLC32A1, SLC6A1, SLC6A13, SLC6A6, SLC7A14
Gamma-aminobutyric Acid Transport (GO:0015812): NHERF1, SLC32A1, SLC6A1, SLC6A11, SLC6A12, SLC6A13, SLC6A6, SLC7A14
Ganglioside Catabolic Process (GO:0006689): GLB1, GM2A, HEXA, HEXB, NEU1, NEU2, NEU3, NEU4
Gap Junction Assembly (GO:0016264): GJA1, GJA5, GJB1, GJB2, GJB6, GJC1, GJD3
Gastro-intestinal System Smooth Muscle Contraction (GO:0014831): HTR1D, HTR2B, PTGER3, SULF1, SULF2
